# 15-deoxy-delta(12,14)-prostaglandin J2

Organism: Homo sapiens
Source: Harmonizome dataset CTD Gene-Chemical Interactions
Set type: chemical
Association: gene-chemical associations by manual literature curation
Measurement: association by literature curation

A prostaglandin J derivative comprising prostaglandin J2 lacking the 15-hydroxy group and having C=C double bonds at the 12- and 14-positions. (Chemical Entities of Biological Interest Ontology, CHEBI_34159)

Genes (81):
CASP8 NFE2L2 INS TH RELA FOS JUN ABCC3 LIF BIRC2 NFKBIA CCL2 PTGDR2 IFNG SMAD2 CXCL8 MAPK1 CDKN1B PTGS2 PPARD TNF SERPINE1 GSTM1 XIAP TGFB1
EGR1 STAT3 CHUK RPS6KB1 RARB NOS2 HMOX1 RPS6KA1 PPARG CCNB1 AKR1C3 NOS3 CAT MAPK3 RB1 CASP3 ABCC1 PTGS1 CDK2 JAK2 NES PTEN PTPN11 BIRC3 NR3C1
CCNE1 PARK7 KLF6 CFLAR HSF1 CSF2 LEP MMP1 AGT TSHB RAF1 CCN2 IL1B GSTP1 CASP9 GCLC HSPB1 CDKN1A STAT1 CCND3 PARP1 IL6 TG MTOR MMP9
AKT1 PPARA HIF1A CCNA2 MED1 NFKB1

Link: http://ctdbase.org/detail.go?type=chem&acc=C097240
